PMC8863481-3758697.f1.docx-3-DOWN 2
Homo sapiens, Enrichr library Rummagene signatures

Study: PMC8863481
Set type: gene sets mined from supplementary tables of open-access papers
Resource: https://rummagene.com/

Labelled down (18):
ALKBH5 APC B4GALT4 CAMSAP2 CDK2 DDB2 EBP EHD4 FSTL3 MAP1B PCNA SRP19 STX6 TENT5B TK1 UBE2C UBE2S WDR76
